# ZNF385D (zinc finger protein 385D)

Organism: Homo sapiens
Source: ChEA3, GTEx co-expression library
Content: the 300 genes whose expression follows the factor's most closely across GTEx samples

Co-expressed genes (300):
MRAP2 NXPH3 MFGE8 BGN SLC25A34-AS1 ITGA8 PLD5 CPXM2 KCNK15 ITGA11 PCDHB6 ITGA10 FBLIM1 NOX4 HAPLN3 SUSD5 LINC02269 OGN HMCN1 KALRN AEBP1 SMOC2 CASC18 FRZB CNTN4
PRDM6 PCDHB10 LINC02398 CDH13 LDLRAD4-AS1 NPR1 IGFBP7 PCDHB18P MGP LTBP1 ERG C1QTNF2 RUSC2 ANKRD6 GABRR1 LTBP2 CHSY3 PKD2 CRISPLD1 COL21A1 SOD3 THSD7B MYH9 MYH10 EFEMP1
PRKG1 LDOC1 OMD PCDH7 FOXC2 HAUS7 VCAN CALHM5 COL8A2 TPH1 MSC-AS1 STK38L FOXC1 THBS2 MIR497HG ST6GAL2 ASPN FGF14 TBXA2R ITGB5 PDGFA PCDHB9 NPR2 DACT3 LINC01449
FBLN5 PCDHB12 ELN OSR1 LINC01600 LINC00670 C1orf54 PCDHB7 LGR6 COL14A1 STAC ADRA2C TMEM47 PCDHB14 C8orf34 TNFRSF11B SKI PTGIS PID1 NTF3 VAMP4 FMOD ATP10A PCDHB11 ANTXR1
HDX SPRED3 IRAG1 SAMMSON PPP1R14A PDE1A PLS3 PCDHB15 SLC26A10P GDF7 PXDC1 FAM180A NTRK3 NAV1 SPARCL1 ANO1 ARHGEF17 RIMKLB IGFBPL1 HECTD2 CAVIN3 NAV2 ADRA1B APH1A SULF1
FOXL1 WWP2 PRRX2 KCNK17 MEDAG SFXN3 AKT3 CYTL1 MICAL2 FRY PTGIR ECM2 COL13A1 MMP16 ADAMTS10 PMEPA1 FILIP1L FLNA MTMR2 C1QTNF8 RCAN2 SH3RF3 MYEF2 HAPLN1 THRB
CD151 MARK1 HDAC9 ZDHHC15 EOGT PPP1CA DIXDC1 ATP8B2 BCAP29 FGL2 IGSF9B TWSG1 LOXL1 CSPG4 LOXL1-AS1 NFIA MIR100HG CLIC4 ZBTB10 EXT1 MYO1D FOXS1 SOST SGIP1 ZNF532
CCDC3 TAGLN SCARF2 THUMPD2 DACT1 CASP12 IGFBP2 KCNA5 PCDHGA5 GEM HRH1 KCTD10 PCDHB4 ACAD10 PDE5A COL4A2-AS1 LDLRAD2 CAMSAP2 ATL3 WTIP TMSB15B TLL1 ADAMTSL3 ESYT2 MAP1B
LINC01450 SESTD1 PCDHB8 FADS3 LINC01611 TMEM92-AS1 C5orf24 GLIS2 SLC45A1 SACS-AS1 TEX26-AS1 TNRC6C AQP1 TUSC1 CA5B PLEKHA3 ITPR1 KLHL42 SPEG ZNF704 PRDM16 YPEL2 ARHGEF25 LURAP1 COPZ1
COL4A2 GLIPR1 BOLA3-DT SMAD7 CCDC107 ACTN1 TNFSF12 ITGB3 GARNL3 IER5L LMCD1 EIF5A2 LINC01099 UBA2 NHS CYTH3 LHFPL6 IL13RA2 KIF7 EEIG2 INTS14 SELENOM ZNF25 GGTA1P SLC24A5
DACT3-AS1 UBE2E2 MTHFD1L PSD4 RASL12 FBXL2 METTL24 LRCH1 CNTN4-AS2 LINC01615 PCDHGA2 CYB5R3 TTBK2 KIAA0319L RBMS3 PLSCR4 HTR1B COASY PCDHB17P TRIM3 MPDU1 CDS2 HACE1 FIBIN SPG11
FN1 PIP5K1C HCCAT5 FGF13-AS1 RBFOX2 TMEM242 HDGFL3 MFAP4 TINAGL1 QARS SARS2 ITGBL1 CMKLR1 GAS6 SMIM10 CFAP97 ANKH ZNF362 MIB1 MICU3 EZR RRAS CHSY1 PCDHB13 ARHGEF10L
